autosomal dominant nonsyndromic deafness 41
Rattus norvegicus, Alliance of Genome Resources disease annotations

An autosomal dominant nonsyndromic deafness that is characterized by postlingual onset with flat progressive hearing loss and has material basis in autosomal dominant inheritance of heterozygous mutation in the purinergic receptor P2X 2 gene (P2RX2) on chromosome 12q24.

Identifier: DOID:0110567
Synonyms: autosomal dominant deafness 41; AUTOSOMAL DOMINANT NONSYNDROMIC HEARING LOSS 41; DFNA41; P2RX2-related condition
Parent terms: is a autosomal dominant nonsyndromic deafness
Evidence codes: IEA electronic annotation

Associated genes (1):
- P2rx2 (purinergic receptor P2X 2): implicated via orthology, IEA based on P2RX2 (Hsa), P2rx2 (Mmu)
